Organism: Homo sapiens
Source: DoRothEA, low-confidence levels D and E
Confidence scale: A (highest, curated) to E (lowest, predicted from motifs or co-expression)

Confidence E, negative mode of regulation (333):
TRMO, RSAD2, ZNF391, OARD1, PEX11G, ZNF507, ANGEL2, VMAC, ZMYND12, LRTOMT, NOXRED1, WDR88, ARHGAP12, GDF9, ELMOD2, TATDN3, HYKK, PEX11B, ASB8, CASP8, MINDY1, KIF24, NLRX1, ZNF85, TCTN1,
RAD17, DNASE2, LPXN, DSN1, PATZ1, NMRAL1, GPI, MANSC1, MTA3, TMEM209, TMEM254, ARMCX5, BMF, TRAM1L1, ZNF69, ZNF599, CRYL1, B3GALT4, PRMT1, MKS1, DHX57, BKGD, DTWD1, MTX1, C11orf71,
NIF3L1, JKAMP, STX1B, GTF2IRD2, TTC34, STK16, ST6GALNAC2, CYB5D2, ZNF429, DCLRE1A, ZNF763, IFIT3, SPATA18, MPPE1, C14orf93, SDHAF4, HLCS, TMEM80, NEK8, ARSD, ZNF33A, TMEM128, KLHDC9, LEKR1, SLC66A3,
TSPAN6, CLBA1, EXOC1, FBXO4, LCA5L, ERICH6, ZNF701, LRRC27, CCT6B, MANBA, ZNF223, TRIM45, FANCF, CBR4, FBXO36, AK7, TBCEL, ACSS3, IFT88, BBOF1, NT5DC1, NBPF12, MIGA1, ETAA1, CCDC121,
KICS2, PYROXD1, KLLN, SCYL3, INTS14, ERMAP, TRIM2, PLPP6, NUDT18, PPCS, SLC2A11, ZNF19, TRMT5, XPC, RNF141, IMPACT, SAXO6, GSTZ1, PXMP4, CCNDBP1, KLHL27, TMEM62, VWA5A, MAP10, ZSCAN12,
ZNF213, NUDT7, KDM4D, LYPLAL1, SLFN5, UNC50, APBB2, ARIH2OS, RAB36, AMACR, PEX2, DCDC1, RCOR3, EAPP, ENOSF1, IFT74, LZTFL1, ZC2HC1C, RMDN1, CDNF, ANKMY2, ARV1, PLK4, CFAP184, SUMF1,
ALKBH4, ZNF287, CNTRL, ZNF268, COX15, ZNF572, POLH, KIAA0319L, ACP2, RBM43, ABHD10, ZNF552, ALCAM, ZNF43, LRRC34, RWDD2A, DNAI4, BROX, LIAS, SLC25A35, ZNF596, TFDP2, ATXN7L3B, IRAK1BP1, OXLD1,
CFAP43, SLC35E3, SLC9A8, POC5, USP30, SLC9D1, PPP1R36, DNAAF4, COX18, AK9, APPL2, LMBRD2, TLR1, ATF6B, WDR31, NUDT12, C5, ZBTB14, FAM217B, ZNF839, HEATR5B, TTC8, RNASEL, DLEC1, GLB1L,
PARP4, NSUN7, WDR35, GABRP, ZNF18, RNF135, DHFR2, RGS22, GTF3C3, DUS4L, RWDD2B, PMS2, NHLRC3, ZNF225, IFT70B, GBA1, DYNC2H1, C2orf81, MGME1, TTC12, NSUN3, SWSAP1, CIMAP3, SULT1A1, ZBTB3,
KCTD18, TIGD2, LETMD1, ZNF606, SLC2A10, SIRT3, SEPSECS, BBS4, MCEE, KBTBD7, CCL28, ARHGEF28, C6orf89, CLN5, GLB1, DNAI7, FAAP24, ALDH7A1, LEPROT, GNPTAB, HMGCL, PIERCE1, TRIM6, RHNO1, IQCK,
ZDHHC24, TKFC, NAPEPLD, TSSK6, HEXA, METTL14, RAB3D, ZNF75D, FUCA1, STPG3, NUP43, RNF170, PEX7, CYSRT1, SMIM7, ELAC1, FUNDC1, C17orf75, GLE1, FAM47E, IFT70A, HACL1, RNF14, C8orf44, ABHD15,
APOM, ENPP5, SFR1, ZSCAN16, FAM221A, STIP1, PIGV, ZKSCAN4, TMED4, CFAP210, PARP3, BBS12, ERMARD, INCA1, ZNF441, HSPH1, CFAP20DC, MAGI2, SFT2D2, MTIF2, PIGB, EFCAB6, COQ6, FAM120B, LANCL1,
CTSO, SLC46A3, GLT8D1, ORC3, APH1B, PTGR2, SLC35A5, TCTA, DMAC2L, TMEM17, OSCP1, IQCN, QNG1, VMA22, CFAP263, CCDC122, CASP6, NCSTN, DNALI1, ERI2, KBTBD3, ZNF554, ZNF180, AGA, GMPR2,
ASTE1, MCCC1, PIGC, XRCC4, DBR1, SMIM19, THAP6, CCDC125

Transcription factor: ZNF396 (zinc finger protein 396)
